TG(20:1(11Z)/18:1(11Z)/22:4(7Z,10Z,13Z,16Z))
Homo sapiens, Harmonizome dataset HMDB Metabolites of Enzymes

Link: http://www.hmdb.ca/metabolites/HMDB50481
Set type: metabolite
Association: protein-metabolite associations by manual literature curation
Measurement: association by literature curation

Genes (34):
- APOA1 (apolipoprotein A1)
- APOA4 (apolipoprotein A4)
- APOA5 (apolipoprotein A5)
- APOB (apolipoprotein B)
- APOC3 (apolipoprotein C3)
- APOE (apolipoprotein E)
- CD36 (CD36 molecule (CD36 blood group))
- CEL (carboxyl ester lipase)
- CES1 (carboxylesterase 1)
- CETP (cholesteryl ester transfer protein)
- CPT1A (carnitine palmitoyltransferase 1A)
- CPT1B (carnitine palmitoyltransferase 1B)
- CPT2 (carnitine palmitoyltransferase 2)
- DGAT1 (diacylglycerol O-acyltransferase 1)
- DGAT2 (diacylglycerol O-acyltransferase 2)
- LIPA (lipase A, lysosomal acid type)
- LIPC (lipase C, hepatic type)
- LIPE (lipase E, hormone sensitive type)
- LIPF (lipase F, gastric type)
- LIPG (lipase G, endothelial type)
- LPL (lipoprotein lipase)
- MGLL (monoglyceride lipase)
- MOGAT1 (monoacylglycerol O-acyltransferase 1)
- MOGAT2 (monoacylglycerol O-acyltransferase 2)
- MOGAT3 (monoacylglycerol O-acyltransferase 3)
- MTTP (microsomal triglyceride transfer protein)
- P4HB (prolyl 4-hydroxylase subunit beta)
- PLB1 (phospholipase B1)
- PNLIP (pancreatic lipase)
- PNLIPRP1 (pancreatic lipase related protein 1)
- PNLIPRP2 (pancreatic lipase related protein 2 (gene/pseudogene))
- PNPLA3 (patatin like domain 3, 1-acylglycerol-3-phosphate O-acyltransferase)
- PNPLA4 (patatin like domain 4, phospholipase and triacylglycerol lipase)
- SLC27A1 (solute carrier family 27 member 1)
